Gene set: chiasma
Species: Homo sapiens
Database: Harmonizome dataset COMPARTMENTS Text-mining Protein Localization Evidence Scores
Description: A connection formed between chromatids, visible during meiosis, thought to be the point of the interchange involved in crossing-over. (Gene Ontology, GO_0005712)
Set type: cellular component
Association: protein-cellular component associations from automated text-mining of biomedical literature
Measurement: association by text-mining

Genes (92):
NF1 HFM1 RAX RNF212 NKX1-1 MLH1 MSH2 HMX3 SMC1B TECTA NOVA1 MCC STAG3 POMC VAX1 MSH4 PRL SIX6 NYX GABRA1 LARGE2 SMC3 UNC5A GHRH RCN1
SLC39A2 SST MCM8 PAX6 GABRB3 GML SPEG DMC1 RECQL5 CACNA1F SLC39A4 BOLL RICTOR MSH5 COPS2 RECQL MBP PEG3 LSS DTNA CACNA1H CLCN2 ESPL1 SMC1A CDC23
RPA3 GNS AMH GPI PAX2 RAD51 ADH1A TRH KIF2C BLM LAX1 OTX2 OXT ADAMTS2 BUB1B PIDD1 CDC16 AQP4 SRY SMTNL1 PIK3CG CHAT PGM1 NOS1 CDC27
CFL1 GNRH1 RAD18 AK1 ACE AURKB CFH OLIG2 CNP SPO11 SYCP3 AVP TYRP1 FOSB NTN1 DDC NRP1
